GO term: RNA polymerase II preinitiation complex assembly
Species: Mus musculus
Database: Gene Ontology annotations
Description: The formation of a large multiprotein-DNA complex that self-assembles on gene promoter through the sequential recruitment of the general initiation factors that compose the preinitiation complex (PIC) (which may include TFIIA, TFIIB, TFIID, TFIIE, TFIIF, and TFIIH complexes). The PIC engages RNA polymerase II on its DNA template strand and sparks polymerization of the first few RNA nucleotides of the nascent transcript, of which 8 are base-paired with the DNA template within a DNA bubble. PIC assembly may result in a pause step, which marks the end of the PIC assembly and may be followed by promoter clearance (exact synonym: promoter escape). For RNA polymerase II PIC assembly is preceded by the formation of a nucleosome-free region that allows the transcription machinery to access the promoter DNA.
Identifier: GO:0051123
Synonyms: RNA polymerase II transcription PIC biosynthesis; RNA polymerase II transcription PIC formation; RNA polymerase II transcriptional preinitiation complex assembly; RNA polymerase II transcriptional preinitiation complex formation
Parent terms: is a transcription preinitiation complex assembly; part of transcription initiation at RNA polymerase II promoter
Aspect: biological process
Evidence codes: IBA biological aspect of ancestor; IEA electronic annotation; IMP mutant phenotype; ISO sequence orthology; ISS sequence or structural similarity; NAS non-traceable author statement

Genes annotated directly (51):
- Dr1 (down-regulator of transcription 1): involved in, IBA
- Esr1 (estrogen receptor 1 (alpha)): involved in, IEA
- Gtf2a1 (general transcription factor II A, 1): involved in, NAS PMID:8870495
- Gtf2a2 (general transcription factor II A, 2): involved in, NAS PMID:8870495; IBA; IEA; ISO
- Gtf2b (general transcription factor IIB): involved in, ISS; IBA; IEA; ISO
- Gtf2e1 (general transcription factor II E, polypeptide 1 (alpha subunit)): involved in, IEA; ISO
- Gtf2e2 (general transcription factor II E, polypeptide 2 (beta subunit)): involved in, IEA; ISO
- Gtf2f2 (general transcription factor IIF, polypeptide 2): involved in, ISO
- Med1 (mediator complex subunit 1): involved in, NAS PMID:11559591
- Med10 (mediator complex subunit 10): involved in, NAS PMID:11559591
- Med11 (mediator complex subunit 11): involved in, NAS PMID:11559591
- Med14 (mediator complex subunit 14): involved in, NAS PMID:11559591
- Med15 (mediator complex subunit 15): involved in, NAS PMID:11559591
- Med16 (mediator complex subunit 16): involved in, NAS PMID:11559591
- Med17 (mediator complex subunit 17): involved in, NAS PMID:11559591
- Med18 (mediator complex subunit 18): involved in, NAS PMID:11559591
- Med19 (mediator complex subunit 19): involved in, NAS PMID:11559591
- Med20 (mediator complex subunit 20): involved in, NAS PMID:11559591
- Med21 (mediator complex subunit 21): involved in, NAS PMID:11559591
- Med22 (mediator complex subunit 22): involved in, NAS PMID:11559591
- Med23 (mediator complex subunit 23): involved in, NAS PMID:11559591
- Med24 (mediator complex subunit 24): involved in, NAS PMID:11559591
- Med25 (mediator complex subunit 25): involved in, NAS PMID:11559591
- Med26 (mediator complex subunit 26): involved in, NAS PMID:11559591
- Med27 (mediator complex subunit 27): involved in, NAS PMID:11559591
- Med28 (mediator complex subunit 28): involved in, NAS PMID:11559591
- Med29 (mediator complex subunit 29): involved in, NAS PMID:11559591
- Med30 (mediator complex subunit 30): involved in, NAS PMID:11559591
- Med31 (mediator complex subunit 31): involved in, NAS PMID:11559591
- Med4 (mediator complex subunit 4): involved in, NAS PMID:11559591
- Med6 (mediator complex subunit 6): involved in, NAS PMID:11559591
- Med7 (mediator complex subunit 7): involved in, NAS PMID:11559591
- Med8 (mediator complex subunit 8): involved in, NAS PMID:11559591
- Med9 (mediator complex subunit 9): involved in, NAS PMID:11559591
- Taf1 (TATA-box binding protein associated factor 1): involved in, IBA; ISS
- Taf10 (TATA-box binding protein associated factor 10): involved in, IMP (occurs in embryo) PMID:28893950; IEA; ISS; ISO
- Taf11 (TATA-box binding protein associated factor 11): involved in, IEA; IBA; ISS; ISO
- Taf12 (TATA-box binding protein associated factor 12): involved in, IBA; IEA; ISS; ISO
- Taf13 (TATA-box binding protein associated factor 13): involved in, IEA; ISS; ISO
- Taf2 (TATA-box binding protein associated factor 2): involved in, ISS; IEA; ISO
- Taf3 (TATA-box binding protein associated factor 3): involved in, IEA; ISS; ISO
- Taf4 (TATA-box binding protein associated factor 4): involved in, ISO
- Taf4b (TATA-box binding protein associated factor 4b): involved in, ISS
- Taf5 (TATA-box binding protein associated factor 5): involved in, ISS; ISO
- Taf6 (TATA-box binding protein associated factor 6): involved in, IBA; IEA; ISS; ISO
- Taf6l (TATA-box binding protein associated factor 6 like): involved in, IBA
- Taf7 (TATA-box binding protein associated factor 7): involved in, IBA; IEA; ISS; ISO
- Taf7l (TATA-box binding protein associated factor 7 like): involved in, IBA
- Taf8 (TATA-box binding protein associated factor 8): involved in, ISS; ISO
- Taf9 (TATA-box binding protein associated factor 9): involved in, IBA; ISS; ISO
- Tbp (TATA box binding protein): involved in, IEA; ISS; ISO

Complexes and other annotated entities (3):
- Core mediator complex: involved in, NAS PMID:11559591
- General transcription factor complex TFIID, Taf4b variant: involved in, ISS
- Transcription factor complex TFIIA: involved in, NAS PMID:8870495
